Set: Sodium:dicarboxylate symporter
Species: Homo sapiens
Database: Harmonizome dataset InterPro Predicted Protein Domain Annotations
Link: https://www.ebi.ac.uk/interpro/entry/IPR001991
Set type: protein domain
Association: protein-protein domain associations by sequence similarity to domain signatures
Measurement: association by computational motif search

Genes (7):
SLC1A1, SLC1A2, SLC1A3, SLC1A4, SLC1A5, SLC1A6, SLC1A7
